Compounds and their targets, DGIdb
Organism: Homo sapiens

INDEGLITAZAR: PPARD (agonist; ChEMBL); PPARG (agonist; ChEMBL); PPARA (agonist; ChEMBL)
BEZAFIBRATE: PPARD (agonist; ChEMBL, DTC); PPARA (agonist; ChEMBL, GuideToPharmacology, TEND, TTD, TdgClinicalTrial); PPARG (agonist; ChEMBL)
GW501516: PPARD (agonist; ChEMBL, DTC, GuideToPharmacology, TdgClinicalTrial); PPARG (DTC, TdgClinicalTrial); PPARA (DTC, TdgClinicalTrial)
LANIFIBRANOR: PPARD (agonist; ChEMBL, GuideToPharmacology); PPARA (agonist; ChEMBL, GuideToPharmacology); PPARG (agonist; ChEMBL, GuideToPharmacology)
SELADELPAR: PPARD (agonist; ChEMBL, GuideToPharmacology); PPARA (agonist; GuideToPharmacology); PPARG (agonist; GuideToPharmacology)
DB959: PPARD (agonist; ChEMBL, TTD); PPARG (agonist; ChEMBL)
CER-002: PPARD (agonist; ChEMBL, TTD, TdgClinicalTrial)
KD3010: PPARD (agonist; ChEMBL, TTD, TdgClinicalTrial)
GW2433: PPARD (agonist; GuideToPharmacology)
GSK0660: PPARD (inhibitor; DTC, GuideToPharmacology)
KALOPANAX-SAPONIN F: PPARG (DTC)
(R)-2,3-BIS(OCTYLOXY)PROPYL DIHYDROGEN PHOSPHATE: PPARG (DTC)
(-)-LEPTOCLINIDAMINE B: PPARG (DTC)
SEIMATOPOLIDE A: PPARG (DTC)
(-)-GRACILIOETHER C: PPARG (DTC)
KANZONOL X: PPARG (DTC)
(-)-HERDMANINE K: PPARG (DTC)
ECHINATIN: PPARG (DTC)
3-HYDROXYPHTHALIC ANHYDRIDE: PPARG (DTC)
SHINPTEROCARPIN: PPARG (DTC)
KALOPANAX-SAPONIN F METHYL ESTER: PPARG (DTC)
GLABRONE: PPARG (DTC)
IPRODIONE: PPARG (DTC)
(-)-HERDMANINE I: PPARG (DTC)
SHINFLAVANONE: PPARG (DTC)
LICOFLAVANONE A: PPARG (DTC)
KANZONOL W: PPARG (DTC)
(-)-PLAKILACTONE C: PPARG (DTC)
GANCAONIN L: PPARG (DTC)
ELATOSIDE D: PPARG (DTC)
5'-FORMYLGLABRIDIN: PPARG (DTC)
TECNAZENE: PPARG (DTC)
(-)-GRACILIOETHER B: PPARG (DTC)
BENSULIDE: PPARG (DTC); AR (DTC)
PROCHLORAZ: PPARG (DTC); AR (DTC); NFE2L2 (DTC)
PHENAMIPHOS: PPARG (DTC); HPGD (DTC)
ALDICARB: PPARG (DTC); NFE2L2 (DTC); AHR (DTC)
FLUORODIFEN: PPARG (DTC); NFE2L2 (DTC); AR (DTC)
ISOSILYBIN A: PPARG (DTC); SLCO1B1 (DTC); SLCO2B1 (DTC)
GLABROL: PPARG (DTC); SMAD3 (DTC)
